CACA
Homo sapiens, Probes & Drugs

Targets (9):
- NPSR1 (neuropeptide S receptor 1): biochemical pActivity 4.7
- TDP1 (tyrosyl-DNA phosphodiesterase 1): biochemical pActivity 4.1
- APEX1 (apurinic/apyrimidinic endodeoxyribonuclease 1): biochemical pActivity 4.5
- GABRR1 (gamma-aminobutyric acid type A receptor subunit rho1): agonist; biochemical pActivity 4.13; cellular pActivity 4.13
- GABRR2 (gamma-aminobutyric acid type A receptor subunit rho2): cellular pActivity 4.16
- LMNA (lamin A/C): biochemical pActivity 5.2
- CHRM1 (cholinergic receptor muscarinic 1): biochemical pActivity 4.55
- TSHR (thyroid stimulating hormone receptor): biochemical pActivity 5.1
- BLM (BLM RecQ like helicase): biochemical pActivity 4.95
